LRRC15 (Homo sapiens): relations recorded in MSigDB transcription factor motif sets

LRRC15 has its expression controlled by ALX1; BACH1; BACH2; ETS2; JUN; LHX3; PITX2; POU6F1; TRAF4; VSX1.